PCBP2 (Homo sapiens): relations recorded in curated interaction databases

PCBP2 interacts with AAR2 (BioGRID) [PMID 28515276]; ABCA7 (HPRD) [PMID 8871564]; ACAT2 (BioGRID) [PMID 26344197]; ADRB2 (BioGRID) [PMID 23798571]; AGO1 (IntAct/BioGRID) [PMID 17932509]; AGO2 (BioGRID) [PMID 26902284]; AGR2 (BioGRID) [PMID 30575818]; AHCY (IntAct) [PMID 28877994]; AIMP2 (BioGRID) [PMID 35546148]; ANG (IntAct) [PMID 28777577]; ANKRD55 (BioGRID) [PMID 31620119]; ANLN (BioGRID) [PMID 31586073]; ANO7 (BioGRID) [PMID 32176628]; ANXA2 (BioGRID) [PMID 26344197]; APOBEC3C (BioGRID) [PMID 34133714]; AR (BioGRID) [PMID 32814769]; ARF4 (BioGRID) [PMID 26344197]; ARF5 (BioGRID) [PMID 26344197]; ASXL1 (BioGRID) [PMID 36180891]; ASXL2 (BioGRID) [PMID 36180891]; ASXL3 (BioGRID) [PMID 36180891]; ATF1 (BioGRID) [PMID 25192599]; ATP5F1A (BioGRID) [PMID 35831314]; AXL (IntAct/BioGRID) [PMID 31980649]; BAG1 (BioGRID) [PMID 34428256].
PCBP2 interacts with BAG5 (BioGRID) [PMID 32850835]; BAP1 (BioGRID) [PMID 35446349]; BARD1 (BioGRID) [PMID 22990118]; BICD2 (BioGRID) [PMID 28718761]; BMI1 (IntAct) [PMID 34316702]; BPHL (BioGRID) [PMID 35831314]; BRCA1 (BioGRID) [PMID 22431556]; BRD7 (BioGRID) [PMID 30940648]; BRF1 (BioGRID) [PMID 30413534]; BTF3 (BioGRID) [PMID 33644029]; CASK (BioGRID) [PMID 21988832]; CCAR2 (BioGRID) [PMID 32152128]; CCDC8 (BioGRID) [PMID 24711643]; CCND1 (BioGRID) [PMID 21654808]; CCNF (BioGRID) [PMID 33729478, 36114006]; CD247 (IntAct) [PMID 24502978]; CD81 (BioGRID) [PMID 23463506]; CDC5L (IntAct/BioGRID) [PMID 20467437]; CDH1 (BioGRID) [PMID 25468996]; CDK2 (BioGRID) [PMID 21319273]; CDK9 (BioGRID) [PMID 17643375, 27684187]; CELF1 (BioGRID) [PMID 29395067]; CEP135 (IntAct) [PMID 35709258]; CEP250 (BioGRID) [PMID 23443559]; CEP63 (IntAct) [PMID 35709258].
PCBP2 interacts with CFTR (IntAct/BioGRID) [PMID 26618866, 29924966, 36012204]; CHD3 (BioGRID) [PMID 28977666]; CHD4 (BioGRID) [PMID 28977666]; CHEK2 (IntAct/BioGRID) [PMID 23178491]; CHMP4B (BioGRID) [PMID 31586073]; CHMP4C (BioGRID) [PMID 31586073]; CIC (BioGRID) [PMID 29844126]; CIT (BioGRID) [PMID 31586073]; CLPP (BioGRID) [PMID 32628020]; CNBP (HPRD) [PMID 17327219]; COMMD2 (BioGRID) [PMID 35271311]; COPS5 (IntAct/BioGRID) [PMID 21145461]; CPSF1 (IntAct) [PMID 21623344]; CPSF2 (IntAct) [PMID 21623344]; CPSF3 (IntAct) [PMID 21623344]; CTNNB1 (BioGRID) [PMID 27684187]; CTTN (IntAct) [PMID 28877994]; CUL1 (IntAct/BioGRID) [PMID 21145461]; CUL2 (IntAct/BioGRID) [PMID 21145461]; CUL3 (IntAct/BioGRID) [PMID 21145461, 35563538]; CUL7 (BioGRID) [PMID 24711643]; CYLD (BioGRID) [PMID 27591049, 31067453]; DAZAP1 (BioGRID) [PMID 26344197]; DCPS (BioGRID) [PMID 29478914]; DDRGK1 (BioGRID) [PMID 32807901].
PCBP2 interacts with DDX24 (BioGRID) [PMID 35864588]; DDX41 (IntAct) [PMID 25920683]; DOT1L (BioGRID) [PMID 35850772]; DUSP1 (IntAct/BioGRID) [PMID 31980649]; DUX4 (IntAct/BioGRID) [PMID 26816005]; DUX4L9 (IntAct/BioGRID) [PMID 26816005]; E2F4 (BioGRID) [PMID 35253629]; ECT2 (BioGRID) [PMID 31586073]; EED (BioGRID) [PMID 24457600]; EEF1A1 (BioGRID) [PMID 22939629]; EFTUD2 (BioGRID) [PMID 28515276]; ELAVL1 (BioGRID) [PMID 19322201, 26344197]; EP300 (BioGRID) [PMID 33742100]; ESR1 (BioGRID) [PMID 33731348]; EZH2 (BioGRID) [PMID 36517590]; EZR (IntAct/BioGRID) [PMID 29568061]; FANCD2 (BioGRID) [PMID 31180492]; FBXO6 (BioGRID) [PMID 22268729]; FBXO7 (BioGRID) [PMID 27503909]; FLNA (HPRD) [PMID 8871564]; FN1 (BioGRID) [PMID 19738201]; FOXO1 (BioGRID) [PMID 36964488]; FTH1 (BioGRID) [PMID 23640898]; FUBP1 (BioGRID) [PMID 26344197]; FUBP3 (BioGRID) [PMID 26344197].
PCBP2 interacts with FUS (BioGRID) [PMID 25192599]; FZR1 (BioGRID) [PMID 33306668]; GABARAPL1 (IntAct) [PMID 20562859]; GAR1 (BioGRID) [PMID 34133714]; GATA4 (BioGRID) [PMID 35182466]; GBA1 (BioGRID) [PMID 26344197]; GNPNAT1 (BioGRID) [PMID 26344197]; GRWD1 (BioGRID) [PMID 29991511]; H2AX (IntAct/BioGRID) [PMID 20000738]; H4C1 (BioGRID) [PMID 30804502]; H4C11 (BioGRID) [PMID 30804502]; H4C12 (BioGRID) [PMID 30804502]; H4C13 (BioGRID) [PMID 30804502]; H4C14 (BioGRID) [PMID 30804502]; H4C15 (BioGRID) [PMID 30804502]; H4C16 (BioGRID) [PMID 30804502]; H4C2 (BioGRID) [PMID 30804502]; H4C3 (BioGRID) [PMID 30804502]; H4C4 (BioGRID) [PMID 30804502]; H4C5 (BioGRID) [PMID 30804502]; H4C6 (BioGRID) [PMID 30804502]; H4C8 (BioGRID) [PMID 30804502]; H4C9 (BioGRID) [PMID 30804502]; HDAC5 (BioGRID) [PMID 21081666]; HDAC6 (BioGRID) [PMID 35676659].
PCBP2 interacts with HDLBP (BioGRID) [PMID 36244648]; HEXIM1 (BioGRID) [PMID 29845934]; HIF1A (BioGRID) [PMID 27320910]; HMGA1 (BioGRID) [PMID 18850631]; HMGA2 (BioGRID) [PMID 18850631]; HNRNPA1 (BioGRID) [PMID 25324306, 34079125]; HNRNPD (BioGRID/HPRD) [PMID 9234743, 10373504]; HNRNPK (BioGRID/HPRD) [PMID 10772858]; HNRNPL (IntAct/BioGRID/HPRD) [PMID 10772858, 21623344]; HNRNPR (BioGRID) [PMID 34133714]; HSPA1A (BioGRID) [PMID 32687490]; HSPA1B (BioGRID) [PMID 32687490]; HSPA7 (BioGRID) [PMID 32687490]; HSPA8 (BioGRID) [PMID 32687490]; HUWE1 (BioGRID) [PMID 25147182]; IFI16 (BioGRID) [PMID 31665637]; IFIH1 (BioGRID) [PMID 19881509]; IGF2BP1 (IntAct/BioGRID) [PMID 19029303, 29395067]; IGF2BP2 (BioGRID) [PMID 29395067]; IGSF8 (BioGRID) [PMID 23463506]; ITCH (BioGRID) [PMID 19881509]; ITFG1 (BioGRID) [PMID 25437307]; ITGA4 (BioGRID) [PMID 22623428]; JUN (IntAct) [PMID 25609649]; KAT2A (BioGRID) [PMID 20946988].
PCBP2 interacts with KAT6A (BioGRID) [PMID 36180891]; KATNIP (IntAct) [PMID 26714646]; KDF1 (BioGRID) [PMID 32239614]; KIF14 (BioGRID) [PMID 31586073]; KIF23 (BioGRID) [PMID 31586073]; KIF2C (BioGRID) [PMID 26344197]; LARP7 (BioGRID) [PMID 29845934]; LGALS1 (BioGRID) [PMID 26344197]; LGALS3 (BioGRID) [PMID 26344197]; LGALS9 (BioGRID) [PMID 31995728]; LINC01554 (BioGRID) [PMID 30809309]; LOXL2 (BioGRID) [PMID 31409639]; LRRK2 (IntAct/BioGRID) [PMID 31046837]; MAGI3 (BioGRID) [PMID 26344197]; MAP1B (BioGRID) [PMID 35777956]; MAPT (IntAct) [PMID 35063084]; MAVS (IntAct/BioGRID) [PMID 19881509, 25135833]; MBD6 (BioGRID) [PMID 36180891]; MCM2 (BioGRID) [PMID 25963833]; MECOM (BioGRID) [PMID 23858473]; MEPCE (BioGRID) [PMID 17643375, 29845934]; METTL14 (IntAct/BioGRID) [PMID 29507755]; METTL3 (IntAct/BioGRID) [PMID 29507755]; MIX23 (BioGRID) [PMID 26344197]; MYC (IntAct/BioGRID) [PMID 21150319, 35013218, 36424410].
PCBP2 interacts with MYCN (BioGRID) [PMID 35013218]; NAA40 (BioGRID) [PMID 33916271]; NAPA (IntAct) [PMID 28877994]; NAPG (IntAct) [PMID 28877994]; NCBP2 (IntAct) [PMID 32960270]; NCBP3 (IntAct) [PMID 32960270]; NDN (IntAct/BioGRID) [PMID 32529326]; NEK4 (IntAct/BioGRID) [PMID 25798074]; NFKB1 (IntAct) [PMID 25609649]; NFX1 (BioGRID) [PMID 31059266]; NIPBL (BioGRID) [PMID 31010829]; NKAP (IntAct/BioGRID) [PMID 22365833]; NMRAL1 (BioGRID) [PMID 31796584]; NOS2 (BioGRID) [PMID 23438482]; NR2C2 (BioGRID) [PMID 30463901]; NTRK1 (BioGRID) [PMID 25921289]; NUDCD2 (BioGRID) [PMID 32665550]; NUPR1 (BioGRID) [PMID 32780723]; OBSL1 (BioGRID) [PMID 24711643]; OGT (BioGRID) [PMID 32994395]; OPTN (BioGRID) [PMID 33545068]; P2RY6 (IntAct/BioGRID) [PMID 30833792]; PABPC1 (IntAct/BioGRID/HPRD) [PMID 10373504, 26344197]; PAK4 (IntAct) [PMID 29100370]; PAPOLA (IntAct) [PMID 21623344].
PCBP2 interacts with PAXIP1 (BioGRID) [PMID 22990118]; PCBP1 (IntAct/BioGRID/HPRD) [PMID 16713569, 23640898, 26344197, 27684187, 35831314]; PCBP3 (BioGRID) [PMID 33961781, 34133714]; PDIA3 (BioGRID) [PMID 34133714]; PHB1 (BioGRID) [PMID 27025967]; PHF6 (BioGRID) [PMID 22720776]; PHGDH (IntAct/BioGRID) [PMID 28877994, 36147463]; PIH1D1 (BioGRID) [PMID 28515276]; PIN1 (BioGRID) [PMID 26344197]; PLEKHA4 (BioGRID) [PMID 31091453]; PLEKHA7 (IntAct) [PMID 28877994]; POLR3H (BioGRID) [PMID 17643375]; PPIB (BioGRID) [PMID 22939629]; PPT1 (BioGRID) [PMID 26217791]; PRC1 (BioGRID) [PMID 31586073]; PRKAB2 (IntAct) [PMID 24625528]; PRKN (BioGRID) [PMID 32929329, 35256949, 35509820, 35987950]; PRMT1 (BioGRID) [PMID 34728620]; PRPF40A (BIND/IntAct/BioGRID/HPRD) [PMID 15231748]; PSEN1 (IntAct/BioGRID) [PMID 25959826]; PSMA3 (BioGRID) [PMID 22079093]; PTBP1 (BioGRID/HPRD) [PMID 10772858]; PTBP2 (BioGRID) [PMID 34133714]; PTPRC (BIND) [PMID 16001081]; QKI (IntAct/BioGRID/HPRD) [PMID 16713569, 34133714].
PCBP2 interacts with RACK1 (BioGRID) [PMID 26344197]; RAD23A (BioGRID) [PMID 19292762]; RAF1 (BioGRID) [PMID 36244648]; RALYL (BioGRID) [PMID 34133714]; RBFOX2 (BioGRID) [PMID 34133714]; RBM39 (BioGRID) [PMID 28302793, 35271311]; RBM45 (IntAct/BioGRID) [PMID 26979993]; RBMX (BioGRID) [PMID 34133714]; RBPMS (BioGRID) [PMID 34133714]; RBX1 (BioGRID) [PMID 30349055]; RC3H1 (BioGRID) [PMID 23663784, 30209976]; RC3H2 (BioGRID) [PMID 23663784, 30209976]; RECQL4 (BioGRID) [PMID 29229926]; RIGI (BioGRID) [PMID 32513696]; RIN3 (IntAct/BioGRID) [PMID 32552912]; RNF113A (BioGRID) [PMID 35819319]; RNF43 (BioGRID) [PMID 35676246]; RNF8 (BioGRID) [PMID 35831895]; RPN1 (IntAct) [PMID 28877994]; RPRD1B (IntAct) [PMID 28877994]; RPSA (IntAct) [PMID 28877994]; RPTOR (BioGRID) [PMID 25940091]; RRBP1 (IntAct) [PMID 28877994]; RRP1B (IntAct) [PMID 20926688]; RSPRY1 (IntAct) [PMID 28877994].
PCBP2 interacts with RUVBL1 (BioGRID) [PMID 17643375]; RUVBL2 (BioGRID) [PMID 17643375]; SAFB (IntAct) [PMID 28877994]; SCYL2 (BioGRID) [PMID 26344197]; SDC4 (IntAct) [PMID 28877994]; SEC13 (IntAct) [PMID 28877994]; SEC23A (IntAct) [PMID 28877994]; SEC23B (IntAct) [PMID 28877994]; SEC24C (IntAct) [PMID 28877994]; SEH1L (IntAct) [PMID 28877994]; SEMA7A (IntAct) [PMID 28877994]; SEPHS1 (IntAct) [PMID 28877994]; SEPTIN2 (IntAct) [PMID 28877994]; SEPTIN7 (IntAct) [PMID 28877994]; SERPINH1 (IntAct) [PMID 28877994]; SET (IntAct) [PMID 28877994]; SETD1A (IntAct) [PMID 28877994]; SETMAR (BioGRID) [PMID 33961781]; SF1 (IntAct) [PMID 28877994]; SF3B2 (IntAct/BioGRID) [PMID 22365833]; SFPQ (IntAct) [PMID 28877994]; SGF29 (IntAct) [PMID 28877994]; SGTA (IntAct) [PMID 28877994]; SH3GL1 (IntAct) [PMID 28877994]; SH3KBP1 (IntAct) [PMID 28877994].
PCBP2 interacts with SHKBP1 (IntAct) [PMID 28877994]; SIPA1L3 (IntAct) [PMID 28877994]; SLBP (IntAct) [PMID 28877994]; SLC7A11 (BioGRID) [PMID 36147463]; SLU7 (IntAct/BioGRID) [PMID 22365833]; SMN1 (IntAct) [PMID 28877994]; SMN2 (IntAct) [PMID 28877994]; SMTN (IntAct) [PMID 28877994]; SNRNP70 (IntAct) [PMID 28877994]; SNRPA (IntAct/BioGRID) [PMID 25416956, 34133714]; SNW1 (IntAct) [PMID 20467437, 28877994]; SNX9 (IntAct) [PMID 28877994]; SORBS1 (IntAct) [PMID 28877994]; SORBS2 (IntAct) [PMID 28877994]; SPDL1 (BioGRID) [PMID 30258100]; SPINT1 (IntAct) [PMID 28877994]; SPRTN (BioGRID) [PMID 33567341]; SPTAN1 (IntAct) [PMID 28877994]; SPTBN1 (IntAct) [PMID 28877994]; SQSTM1 (IntAct) [PMID 28877994]; SRC (IntAct/BioGRID) [PMID 28877994, 31980649]; SRRM2 (IntAct) [PMID 28877994]; SRRT (IntAct) [PMID 28877994]; SRSF10 (BioGRID) [PMID 34316707]; SRSF3 (IntAct/HPRD) [PMID 17183366].
PCBP2 interacts with SRSF4 (BioGRID) [PMID 21723381]; SRSF7 (HPRD) [PMID 8871564]; SSR1 (IntAct) [PMID 28877994]; STAU1 (BioGRID) [PMID 36232890]; STIP1 (BioGRID) [PMID 26344197, 33239621]; STOML2 (IntAct) [PMID 28877994]; STON2 (IntAct) [PMID 28877994]; SUMO1 (BioGRID) [PMID 34133714]; SUMO2 (BioGRID) [PMID 34133714]; SYMPK (IntAct) [PMID 21623344]; TAGLN (IntAct) [PMID 32774160]; TARDBP (BioGRID) [PMID 20020773]; TBX5 (BioGRID) [PMID 35182466]; TFCP2 (BioGRID) [PMID 31501420]; TIA1 (BioGRID) [PMID 26344197]; TIAL1 (BioGRID) [PMID 26344197]; TIPARP (BioGRID) [PMID 35439318]; TMPO (BioGRID) [PMID 28902428]; TRIB2 (BioGRID) [PMID 33414446]; TRIM14 (BioGRID) [PMID 29053956]; TRIM25 (IntAct) [PMID 22810585]; TRIM31 (BioGRID) [PMID 34650049]; TRIM67 (BioGRID) [PMID 36215168]; TRIP6 (BioGRID) [PMID 26344197]; UBC (BioGRID) [PMID 16196087, 28190767].
PCBP2 interacts with UBE2M (BioGRID) [PMID 26344197, 28581483]; UBL4A (BioGRID) [PMID 23246001]; UBQLN2 (BioGRID) [PMID 30442662]; UFL1 (BioGRID) [PMID 32807901]; UMPS (BioGRID) [PMID 35831314]; URI1 (BioGRID) [PMID 27780869]; UTP25 (BioGRID) [PMID 34133714]; VCAM1 (IntAct/BioGRID) [PMID 19738201, 22623428]; VCP (IntAct/BioGRID) [PMID 30021884, 35562734]; VIRMA (BioGRID) [PMID 29507755]; WDR77 (IntAct/BioGRID) [PMID 22365833]; WDR83 (IntAct/BioGRID) [PMID 22365833]; WTAP (IntAct/BioGRID) [PMID 29507755]; WWP2 (BioGRID) [PMID 31048545]; YAP1 (BioGRID) [PMID 31501420]; YBX1 (HPRD) [PMID 8871564]; YBX2 (BioGRID) [PMID 34133714]; ZC3H18 (BioGRID) [PMID 29298432]; ZRANB1 (BioGRID) [PMID 35944360].